PMC8905236-mmc2.xlsx-Table S10-Table S10 Differentially Regulated Genes In SPI1 High Vs Low Group In CGGA GBM Dataset SPI1
Homo sapiens, Enrichr library Rummagene transcription factors

Study: PMC8905236
Set type: gene sets mined from supplementary tables of open-access papers
Resource: https://rummagene.com/

Genes (648):
CD37, CLIC1, FCGBP, SCN2A, SLIT1, FCGR2B, ARPC1B, HCST, FPR3, FGF12, SERPINA1, MS4A7, GAPT, MS4A4A, NEGR1, TAGLN2, S100A8, IL1B, MSN, SST, TNFRSF1A, TCIRG1, CXXC4, EMILIN1, SLC7A7,
CPVL, FBP1, HLA-DRB4, ADGRB3, ITGA1, C1QA, PRG4, APOBR, ANPEP, COL5A1, BST2, NAMPT, PAK3, PNCK, FCGR3B, SLC11A1, IFITM3, ABCC8, COPZ2, VEGFA, IGFBP2, PHACTR3, CASP4, SIGLEC24P, HAMP,
IQGAP2, PTGER4, UNC79, SPI1, FAM20A, LRFN2, PCDH20, FLNC, CCK, MS4A14, CD53, AIF1, MILR1, MSR1, CD14, HES5, RELB, IL21R, DYNC1I1, MMP11, DCX, FYB1, KCNH8, TGFBI, HLA-DRB3,
CD300A, CCL5, TYROBP, EN1, LINGO2, CAV1, GABRB1, HOXB2, COL6A2, BSN, LY96, CLEC18B, KCTD4, SYT4, FSTL5, TNFAIP8, TRIM38, HLF, HTRA3, HK3, CKMT1A, CTSS, NIBAN1, CD74, CCR7,
PACSIN1, CHRNA9, MARCO, ACTG2, PLPPR3, ARHGDIB, TBC1D10C, ST8SIA3, CCKBR, SULF1, SRGN, DDN, SRPX2, ITGB2, ABLIM2, CLEC5A, DOK3, TLR8, SLC30A3, CTSC, SV2B, GNG3, COL1A2, RNASE2, ANXA2P2,
CD300C, PCDH11X, HTR2A, RAB3C, CD68, GBP3, GBP2, SLC8A2, SIGLEC1, SCG3, GPNMB, TRAF3IP3, CD28, COL3A1, KRT222, CD33, KCNV1, GZMA, CSTA, APOBEC3G, SERPINA5, THBS1, CCR5, SLC12A5, NSG2,
LRTM2, S100A10, HLA-DQB1, SNAP25, HOXA4, CD44, ST6GAL2, ARHGDIG, MYH7B, TIMP1, ETNPPL, LILRA6, RUNDC3A, OLFM3, KCNB1, SLC16A3, KCNE3, PSD2, PWWP3B, ANKRD22, GDAP1L1, MMD2, C1QTNF4, C1R, SPINT1,
KCNB2, HLA-DQA2, NFKBIZ, OSM, SLAMF8, CALHM6, CHI3L1, NCF4, SH2D4A, SERPINH1, SYP, PARVG, HLA-DRA, SYNPR, CD48, LYZ, NCAN, MXRA8, CCL3L3, NCF1C, LILRB1, COL1A1, CREG2, TAFA2, ELFN2,
KCNIP3, CDH8, C1QC, MYO1G, CASP5, CLEC18C, P2RY6, OMG, GPR183, PYGL, SVOP, PLAT, CLEC12A, GPX8, CD163, SLITRK1, APOBEC3F, VAMP8, SPOCD1, RDH10, CRTAC1, CA3, FA2H, CAPG, RUNX1,
CLEC2L, CACNA2D4, ADGRE1, TMEM130, JAKMIP1, EMP3, CCR2, WSCD2, ADAP2, DPP10, ARHGAP15, GPR84, CELF4, PRMT8, BATF, SPON2, NPL, LTF, HLA-DMA, KCNJ4, XKR4, STEAP3, SLITRK4, GPR65, DNM3,
G0S2, SH3GL2, CD70, HLA-DMB, MS4A6E, GABRB3, NELL2, GLT1D1, DLGAP1, NCF1B, ANXA1, LCP2, CARTPT, SQOR, ICAM1, SLN, NELL1, CHN1, RIPPLY2, TNFSF14, DOK6, CFD, COL8A2, CD93, RGS7BP,
GBP5, ELAVL4, SLITRK5, FERMT3, SOCS3, TASL, JPH3, RGS1, CALB1, CCL20, CHGB, SLC32A1, MMP19, SLC15A3, FRMPD2B, DUSP26, GRIN3A, FCGR3A, TNFAIP2, TBR1, EFEMP1, H1-5, CA10, ERC2, PCDH11Y,
CXCR4, CCL8, UTS2, GALNTL5, NRXN1, ARPP21, BTK, BEX1, MS4A6A, SMOC1, LAIR2, ACP5, CYP1B1, TSPOAP1, KCNJ6, NEFL, IL4I1, PDLIM4, SLC47A1, NAP1L2, AQP9, SLC47A2, GABRA1, RTN4R, NNMT,
EPCAM, SLC25A27, WWTR1, CCL2, HLA-DQA1, GABRA4, KCNC2, ABCC3, S100A9, VSNL1, CMTM7, FCGR2C, VSTM2A, HCN1, CCL18, SRCIN1, FPR1, KCNJ3, LILRB5, CSMD3, SAMSN1, GABRG2, TNFSF13B, RASL10A, MYT1,
CD3G, LRFN5, ANO3, AREG, HECW1, FRMPD2, NEXMIF, CCL3, MPPED1, CABP1, COL8A1, LILRA1, NEUROD6, NWD2, ISG20, MYOF, BCL3, NBEA, TEAD4, FRRS1L, MAST1, F13A1, FPR2, OLFM1, MAP3K7CL,
ATP8A2, PRSS23, ADM, RUNX3, CLEC18A, KHDRBS2, S100A4, CD248, GABBR2, GAD2, CLDN23, PLBD1, SNCB, SPP1, FGF9, VSIG4, ARSJ, RPH3A, GDF15, HMOX1, NPTX1, LRRC25, TMEM176A, RNASE3, RBFOX1,
NPC2, MGAT4C, ITGAX, PAK5, HLA-DRB5, RAB42, FAM81A, FMOD, HPCAL4, TDO2, SNAP91, KCNS1, PLA2G2A, THBD, ATP2B3, IER3, CST6, PDE2A, SHD, RASAL3, RYR2, APOBEC3B, NRSN1, SPHKAP, MS4A4E,
ITGA3, SUSD5, SOD2, CKMT1B, TYMP, UCP2, TCERG1L, GRIA2, COL4A2, RPRML, FEZF2, MGP, CALY, CELF3, SERPING1, CADM2, CYBB, ALOX5, PYCARD, CD69, CRH, IL2RA, ESM1, CPNE5, KLRC4,
SYT1, KLRC2, CYTIP, VIM, EMILIN2, HLA-DRB1, CUX2, HAVCR2, UNC13C, HCLS1, AP3B2, SCIN, TNC, CRYM, GPR26, TAGLN3, RBM11, NECAB2, NALF1, MYT1L, C2, ITPKA, CAMP, GABRG1, TFEC,
LY6H, PTAFR, MMP9, COL5A2, BEX2, SIGLEC6, FRMPD4, ZMAT4, SFRP4, ITGBL1, TNFRSF12A, CYTH4, IBSP, HLA-DOA, ABCA13, SLC1A6, LAIR1, DSCAML1, S100A11, CASP1, SLC17A6, SYN2, GRM1, CD84, FBXL16,
MYBPH, TNFAIP6, NGEF, CCL7, SOHLH1, TIPE2, HOXA7, CBLN2, NRGN, CNTFR, IFI30, SAA2, TREM1, SIGLECL1, TRPM8, SP140L, VDR, POSTN, SRRM4, CAMK2A, PTPRC, MAL2, CD52, RIMS2, MMP1,
CLCF1, ADGRE2, SULT4A1, STYK1, MCF2, IFITM2, APOC1, UBE2QL1, PTGS1, RAB32, SAA1, FN1, HLA-DQB2, GBP1, C1RL, CAMKV, LILRB2, TMEM176B, CTHRC1, PTPRT, FCGR2A, LGALS3, RTN1, NPY1R, IL18,
SLC60A1, LILRA4, LCP1, TNNT1, TAFA1, MCUB, LTBR, PCSK2, LILRA2, ACSL6, LAPTM5, EMP1, MMP14, DLL1, PCDH8, SERPINA3, CXCL10, APOBEC3H, LST1, PLEKHA4, SPHK1, S100A6, IGFBP5, CFI, GALNT5,
C3, MMP7, TLR2, LOXL2, KYNU, C1QB, APOBEC3D, DENND2D, JAML, P3H2, DLL3, PDLIM1, NCF1, LUM, SP140, CD3D, FXYD5, CP, LSP1, SERPINI1, KCNE4, C5AR1, DACH2, CRLF1, TNNI2,
GZMK, COL4A1, SHANK2, PTPN7, CTSZ, GABRD, RIPK3, PLAUR, RGS7, LOXL1, PLEK, ADGRE5, ANXA2, CACNG2, C1S, PLEK2, CD2, NCKAP1L, EPSTI1, CFB, SYT13, LOX, SSTR2, PGAP4, CXCL9,
PLAU, VAV1, UBD, CCL3L1, LILRA3, INA, CDH18, LAMB1, PODNL1, BDKRB2, NCF2, TREM2, UNC13A, PTX3, PHYHIP, PLAC8, CBLN1, RAPGEF4, CATSPER1, PDPN, SLC4A10, STMN2, ALOX5AP
